GOBP_ELECTRON_TRANSPORT_CHAIN
Homo sapiens, MSigDB 2026.2.Hs, GO biological process

electron transport chain

Exact source: GO:0022900

Members (114):
PPARGC1A, NDUFS3, COX7A2P2, NDUFA5, MT-ND2, MIR210, NDUFB9, UQCC3, COX6A1, NDUFB7, NDUFS2, FDX2, CYB561, UQCR10, FDX1, NDUFS6, GHITM, COX7A2L, DGUOK, MTCO2P12, NDUFS4, UQCRH, CYCS, NDUFB3, MT-ND6,
NDUFS5, NDUFA11, NDUFAB1, COX4I2, POR, CYC1, COX7A1, NDUFC1, COX5B, VPS54, NDUFC2-KCTD14, MT-CO3, COX4I1, COX5A, ETFDH, NDUFA8, NDUFA2, COX7B2, COX7C, COXFA4, NDUFB4, NDUFV2, ISCU, MT-ND3, COX6A2,
PDIA5, NDUFA1, NDUFB1, UQCRB, CHCHD2, UQCR11, WDR93, COX8A, UQCRHL, ETFA, MT-ND1, NDUFA3, NDUFB10, UQCRC1, AIFM2, PARK7, MT-ND4L, NDUFC2, NDUFS7, NDUFAF1, COX7A2, SDHB, DHRS2, NDUFB6, HCCS,
SDHAF2, UQCRFS1P1, SDHA, MT-CO1, COX6C, SNCA, CDK1, NDUFV1, NDUFA12, SDHD, PLEC, NDUFS8, MT-ND4, MT-ND5, PINK1, NDOR1, COX6B1, SLC25A51, UQCRFS1, NDUFB8, COX7B, COXFA4L2, NDUFA6, UQCRQ, NDUFB2,
COX8C, NDUFS1, UQCRC2, CCNB1, NDUFV3, MT-CYB, ENOX2, NDUFA7, MT-CO2, NDUFB5, NDUFA10, ETFB, NDUFA9, SDHC
